Gene list: Enuresis
Species: Homo sapiens
Database: Harmonizome dataset CTD Gene-Disease Associations
Description: Lack of the ability to control the urinary bladder leading to involuntary urination at an age where control of the bladder should already be possible. (Human Phenotype Ontology, HP_0000805)
Link: http://ctdbase.org/detail.go?type=disease&acc=MESH:D004775
Set type: disease
Association: gene-disease associations by manual literature curation
Measurement: association by literature curation

Genes (39):
- KCNH2 (potassium voltage-gated channel subfamily H member 2)
- SLC22A2 (solute carrier family 22 member 2)
- CYP3A4 (cytochrome P450 family 3 subfamily A member 4)
- CYP2D6 (cytochrome P450 family 2 subfamily D member 6 (gene/pseudogene))
- HTR2C (5-hydroxytryptamine receptor 2C)
- CASP3 (caspase 3)
- DRD2 (dopamine receptor D2)
- GDPD3 (glycerophosphodiester phosphodiesterase domain containing 3)
- PRL (prolactin)
- CASP7 (caspase 7)
- INHBE (inhibin subunit beta E)
- SLC2A3 (solute carrier family 2 member 3)
- TAGLN (transgelin)
- GOT2 (glutamic-oxaloacetic transaminase 2)
- FABP1 (fatty acid binding protein 1)
- CYP3A5 (cytochrome P450 family 3 subfamily A member 5)
- SERPINA3 (serpin family A member 3)
- DEPP1 (DEPP autophagy regulator 1)
- WIPI1 (WD repeat domain, phosphoinositide interacting 1)
- DRD1 (dopamine receptor D1)
- ABCB1 (ATP binding cassette subfamily B member 1)
- NUPR1 (nuclear protein 1, transcriptional regulator)
- SREBF2 (sterol regulatory element binding transcription factor 2)
- NR3C1 (nuclear receptor subfamily 3 group C member 1)
- CYP2C19 (cytochrome P450 family 2 subfamily C member 19)
- FNDC4 (fibronectin type III domain containing 4)
- SREBF1 (sterol regulatory element binding transcription factor 1)
- SLC6A4 (solute carrier family 6 member 4)
- LSS (lanosterol synthase)
- AP1S1 (adaptor related protein complex 1 subunit sigma 1)
- UBA52 (ubiquitin A-52 residue ribosomal protein fusion product 1)
- NR0B2 (nuclear receptor subfamily 0 group B member 2)
- HPN (hepsin)
- SCD (stearoyl-CoA desaturase)
- ASNS (asparagine synthetase (glutamine-hydrolyzing))
- CRH (corticotropin releasing hormone)
- CAMK4 (calcium/calmodulin dependent protein kinase IV)
- HMGCS1 (3-hydroxy-3-methylglutaryl-CoA synthase 1)
- ASAH1 (N-acylsphingosine amidohydrolase 1)
